Organism: Rattus norvegicus
Source: miEAA, GO Annotations indirect mature

microRNAs (1):
- rno-miR-29b-3p

microRNA set: collagen type IV trimer (GO:0005587)
